# positive regulation of reactive oxygen species biosynthetic process

Organism: Bos taurus
Source: Gene Ontology annotations
Aspect: biological process
Evidence codes: IEA electronic annotation

Any process that activates or increases the frequency, rate or extent of reactive oxygen species biosynthetic process.

Genes annotated directly (3):
- ADGRB1 (adhesion G protein-coupled receptor B1): involved in, IEA
- CYBA (cytochrome b-245 alpha chain): involved in, IEA
- TLR6 (toll like receptor 6): involved in, IEA

Further genes annotated to more specific terms (1):
DUOXA1

Identifier: GO:1903428
Synonyms: positive regulation of reactive oxygen species anabolism; positive regulation of reactive oxygen species biosynthesis; positive regulation of reactive oxygen species formation; positive regulation of reactive oxygen species synthesis; up regulation of reactive oxygen species anabolism; up regulation of reactive oxygen species biosynthesis
Parent terms: is a positive regulation of biosynthetic process; is a regulation of reactive oxygen species biosynthetic process; is a positive regulation of reactive oxygen species metabolic process
Regulates: positively regulates reactive oxygen species biosynthetic process
Child terms with annotated genes: positive regulation of hydrogen peroxide biosynthetic process (1)
